# TCF7L1 (transcription factor 7 like 1) (part 3 of 5)

Organism: Homo sapiens
Source: GTRD 20.06
Method: at least one ChIP-seq meta-cluster of the factor in the promoter, -1000 to +100 bp from the transcription start site

Bound genes, continued:
ENSG00000277108, ENSG00000277142, ENSG00000277427, ENSG00000277502, ENSG00000277511, ENSG00000277524, ENSG00000277602, ENSG00000277782, ENSG00000277830, ENSG00000278009, ENSG00000278013, ENSG00000278050, ENSG00000278144, ENSG00000278200, ENSG00000278324, ENSG00000278334, ENSG00000278388, ENSG00000278922, ENSG00000278934, ENSG00000278952, ENSG00000278957, ENSG00000278966, ENSG00000279019, ENSG00000279021, ENSG00000279035,
ENSG00000279063, ENSG00000279086, ENSG00000279140, ENSG00000279212, ENSG00000279227, ENSG00000279259, ENSG00000279306, ENSG00000279320, ENSG00000279329, ENSG00000279362, ENSG00000279369, ENSG00000279393, ENSG00000279407, ENSG00000279431, ENSG00000279446, ENSG00000279491, ENSG00000279539, ENSG00000279584, ENSG00000279591, ENSG00000279613, ENSG00000279631, ENSG00000279632, ENSG00000279641, ENSG00000279673, ENSG00000279692,
ENSG00000279742, ENSG00000279753, ENSG00000279781, ENSG00000279799, ENSG00000279809, ENSG00000279840, ENSG00000279879, ENSG00000279884, ENSG00000279886, ENSG00000279901, ENSG00000279907, ENSG00000279923, ENSG00000279962, ENSG00000279986, ENSG00000280040, ENSG00000280122, ENSG00000280129, ENSG00000280161, ENSG00000280177, ENSG00000280181, ENSG00000280187, ENSG00000280221, ENSG00000280233, ENSG00000280247, ENSG00000280262,
ENSG00000280265, ENSG00000280277, ENSG00000280284, ENSG00000280303, ENSG00000280329, ENSG00000280331, ENSG00000280363, ENSG00000280417, ENSG00000280426, ENSG00000280440, ENSG00000280571, ENSG00000280607, ENSG00000280734, ENSG00000280890, ENSG00000280916, ENSG00000280987, ENSG00000281010, ENSG00000281311, ENSG00000281348, ENSG00000281501, ENSG00000281620, ENSG00000281641, ENSG00000281873, ENSG00000281937, ENSG00000282278,
ENSG00000282502, ENSG00000282682, ENSG00000282827, ENSG00000282836, ENSG00000282840, ENSG00000282996, ENSG00000283064, ENSG00000283143, ENSG00000283189, ENSG00000283224, ENSG00000283269, ENSG00000283299, ENSG00000283321, ENSG00000283332, ENSG00000283352, ENSG00000283403, ENSG00000283411, ENSG00000283430, ENSG00000283533, ENSG00000283549, ENSG00000283563, ENSG00000283590, ENSG00000283619, ENSG00000283635, ENTPD1-AS1,
ENTPD2, ENTPD3-AS1, ENTPD5, ENTPD6, ENTPD7, ENTREP2, ENY2, EOGT, EP300, EP300-AS1, EP400, EP400P1, EPAS1, EPB41, EPB41L1, EPB41L2, EPB41L3, EPB41L4B, EPB41L5, EPC1, EPC1-AS1, EPC2, EPCAM, EPCIP-AS1, EPDR1,
EPG5, EPHA1, EPHA2, EPHA8, EPHB2, EPHB3, EPHB4, EPHB6, EPHX1, EPHX4, EPIST, EPM2A, EPM2A-DT, EPM2AIP1, EPN1, EPN3, EPO, EPOR, EPPK1, EPRS1, EPS15, EPS8, EPS8L2, EPS8L3, ERAL1,
ERAP1, ERBB2, ERBB3, ERBB4, ERBIN, ERC1, ERC2, ERCC1, ERCC4, ERCC5, ERCC6, ERCC6L2, ERCC6L2-AS1, EREG, ERF, ERFE, ERG, ERG28, ERGIC1, ERH, ERI1, ERI2, ERI3, ERICH1, ERICH5,
ERLEC1, ERLIN1, ERLIN2, ERLN, ERMAP, ERMP1, ERN1, ERO1A, ERP44, ERRFI1, ERVH48-1, ERVK3-1, ERVMER34-1, ESAM, ESAM-AS1, ESCO1, ESCO2, ESF1, ESPL1, ESPN, ESR2, ESRP1, ESRP2, ESRRA, ESRRG,
ESS2, ESYT1, ESYT2, ETF1, ETFA, ETFB, ETFBKMT, ETFDH, ETFRF1, ETNK1-DT, ETNK2, ETS1, ETS2, ETV1, ETV2, ETV3, ETV4, ETV5, ETV6, ETV7, EVA1A, EVA1A-AS, EVA1C, EVI5, EVI5L,
EVPL, EVX1, EVX1-AS, EWSAT1, EXD1, EXD3, EXO1, EXOC2, EXOC3, EXOC4, EXOC5, EXOC6, EXOC6B, EXOC7, EXOC8, EXOG, EXOSC1, EXOSC10, EXOSC2, EXOSC3, EXOSC4, EXOSC7, EXOSC8, EXOSC9, EXPH5,
EXT1, EXT2, EXTL2, EXTL3, EYA1, EYA2, EYA3, EYA4, EYS, EZH2, EZR, F11R, F2R, F2RL1, F3, F7, F8, FAABTP, FAAH, FAAP100, FAAP20, FAAP24, FABP5, FABP5P3, FADS1,
FADS2, FADS3, FADS6, FAF1, FAF2, FAIM, FALEC, FAM107B, FAM110A, FAM110C, FAM111A, FAM111B, FAM114A1, FAM114A2, FAM117A, FAM117B, FAM120A, FAM120AOS, FAM120B, FAM124A, FAM131B, FAM131B-AS2, FAM131C, FAM133B, FAM135A,
FAM135A-AS1, FAM135B, FAM13A, FAM13B, FAM149A, FAM149B1, FAM151B, FAM151B-DT, FAM161B, FAM162A, FAM167A, FAM168A, FAM169A, FAM171A1, FAM171A2, FAM171B, FAM174C, FAM184A, FAM187A, FAM193B, FAM199X, FAM204A, FAM20A, FAM20B, FAM20C,
FAM216A, FAM217A, FAM217B, FAM219B, FAM220A, FAM221A, FAM221B, FAM222A, FAM222A-AS1, FAM222B, FAM227A, FAM227B, FAM228B, FAM229A, FAM241B, FAM24B, FAM32A, FAM3C, FAM3D, FAM43A, FAM47E, FAM50A, FAM53A, FAM53B, FAM76B,
FAM78B, FAM81A, FAM86B3P, FAM86C1P, FAM86HP, FAM86JP, FAM86KP, FAM89B, FAM91A1, FAN1, FANCA, FANCD2, FANCE, FANCG, FANCI, FANK1, FAR1, FAR2, FAR2P3, FARP1, FARP2, FARS2, FARSA, FARSB, FAS,
FASN, FASTK, FASTKD2, FASTKD3, FASTKD4, FASTKD5, FAT1, FAU, FAUP4, FAXC, FAXDC2, FBF1, FBL, FBLIM1, FBLN1, FBLN2, FBLN5, FBLN7, FBN2, FBN3, FBRS, FBRSL1, FBXL13, FBXL14, FBXL16,
FBXL17, FBXL18, FBXL19, FBXL2, FBXL20, FBXL5, FBXL6, FBXL8, FBXO10, FBXO11, FBXO15, FBXO17, FBXO2, FBXO22, FBXO24, FBXO25, FBXO27, FBXO28, FBXO30, FBXO31, FBXO33, FBXO34, FBXO34-AS1, FBXO36, FBXO4,
FBXO41, FBXO42, FBXO43, FBXO45, FBXO46, FBXO48, FBXO6, FBXO7, FBXO8, FBXW11, FBXW2, FBXW5, FBXW7, FBXW8, FBXW9, FCF1, FCHO2, FCHSD2, FCSK, FDFT1, FDPS, FDX2, FDXACB1, FDXR, FEM1A,
FEM1B, FEN1, FENDRR, FERMT1, FERMT2, FES, FEZ2, FEZF1, FGD4, FGD5-AS1, FGD6, FGF12, FGF14, FGF18, FGF19, FGF3, FGF7, FGF8, FGF9, FGFBP3, FGFR1, FGFR2, FGFR3, FGFR4, FGFRL1,
FGGY, FGR, FH, FHAD1, FHDC1, FHIP1A, FHIP1A-DT, FHIP1B, FHIP2A, FHIT, FHL1, FHL2, FHL3, FHOD3, FIBCD1, FIBP, FICD, FIG4, FIGNL1, FIP1L1, FIRRM, FIS1, FIZ1, FJX1, FKBP10,
FKBP11, FKBP14, FKBP1A, FKBP1B, FKBP2, FKBP3, FKBP4, FKBP7, FKBP8, FKBP9, FKBPL, FKRP, FKTN, FKTN-AS1, FLCN, FLG-AS1, FLII, FLJ13224, FLJ33534, FLJ38576, FLNA, FLNB, FLNC, FLOT1, FLOT2,
FLT1, FLT3, FLT3LG, FLT4, FLVCR2, FLYWCH1, FLYWCH2, FMC1, FMC1-LUC7L2, FMN2, FMNL1, FMNL1-AS1, FMNL2, FMNL3, FMO5, FMR1, FMR1-AS1, FN1, FN3K, FN3KRP, FNBP1, FNBP1L, FNBP4, FNDC1, FNDC10,
FNDC3A, FNDC3B, FNDC4, FNDC5, FNIP1, FNIP2, FNTA, FNTB, FO393419.2, FO704657.1, FOCAD, FOS, FOSB, FOSL1, FOSL2, FOXA1, FOXA3, FOXC1, FOXC2, FOXD1, FOXF1, FOXF2, FOXI1, FOXJ1, FOXJ2,
FOXK1, FOXK2, FOXL1, FOXM1, FOXN2, FOXN3, FOXN3-AS1, FOXN4, FOXO1, FOXO3, FOXP1, FOXP2, FOXP4, FOXP4-AS1, FOXQ1, FOXRED1, FOXRED2, FPGS, FPR1, FPR2, FRA10AC1, FRAS1, FRAT1, FRAT2, FRG1,
FRG1-DT, FRG1CP, FRG1HP, FRG1JP, FRMD3, FRMD5, FRMD6, FRMD8, FRMPD1, FRRS1, FRS2, FRS3, FRY, FSAF1, FSCN1, FSCN2, FSD1L, FST, FSTL1, FSTL3, FSTL5-AS1, FTCD, FTCDNL1, FTH1, FTH1P6,
FTL, FTSJ1, FTSJ3, FUBP1, FUCA1, FUNDC2, FURIN, FUS, FUT4, FUT8, FUT9, FUZ, FXN, FXR2, FXYD3, FXYD5, FXYD7, FYCO1, FYN, FYRD1, FYTTD1, FZD1, FZD10, FZD10-AS1, FZD2,
FZD3, FZD5, FZD6, FZD7, FZD8, FZD9, FZR1, G2E3, G3BP1, G3BP2, G6PC3, GAA, GAB1, GAB2, GABARAP, GABARAPL1, GABBR1, GABBR2, GABPB1, GABPB2, GABRB3, GABRD, GABRQ, GADD45A, GADD45B,
GADD45G, GADD45GIP1, GADL1, GAL3ST1, GALC, GALE, GALM, GALNS, GALNT1, GALNT10, GALNT11, GALNT12, GALNT14, GALNT16, GALNT2, GALNT4, GALNT6, GALNT7-DT, GALNT9, GALR1, GAMT, GAN, GANAB, GANC, GAPDH,
GAR1, GAR1-DT, GAREM1, GAREM2, GARIN3, GARIN5A, GARNL3, GARRE1, GARS1, GART, GAS1, GAS2L1, GAS2L3, GAS5, GAS6, GAS6-DT, GAS7, GATA2, GATA3, GATA3-AS1, GATA4, GATA5, GATA6, GATA6-AS1, GATAD1,
GATAD2A, GATAD2B, GATC, GATM, GBA1, GBA1LP, GBA2, GBX2, GBX2-AS1, GCA, GCAT, GCC1, GCC2, GCC2-AS1, GCDH, GCFC2, GCH1, GCLC, GCLM, GCM2, GCN1, GCOM1, GCSH, GDA, GDAP1,
GDAP2, GDF1, GDF11, GDF15, GDF5, GDF6, GDI1, GDI2, GDNF, GDPD1, GDPD3, GDPD5, GDPGP1, GEM, GEMIN4, GEMIN5, GEMIN6, GEMIN7, GET1P1, GET3, GET4, GFER, GFI1, GFI1B, GFM1,
GFM2, GFOD1, GFOD2, GFPT1, GFPT2, GFUS, GGA1, GGA2, GGA3, GGACT, GGCT, GGCTP1, GGCX, GGH, GGN, GGNBP2, GGPS1, GGT1, GGT7, GHDC, GHET1, GHITM, GHRHR, GID8, GIGYF2,
GIMAP5, GIN1, GINM1, GINS1, GINS2, GINS4, GIPC1, GIPC2, GIPC3, GIPR, GIT1, GIT2, GJA3, GJB2, GJB3, GJB6, GJC1, GKAP1, GLA, GLB1, GLB1L, GLB1L3, GLCCI1, GLDC, GLE1,
GLG1, GLI2, GLI4, GLIPR1L1, GLIPR1L2, GLIPR2, GLIS2, GLIS3, GLMP, GLO1, GLOD4, GLRA1, GLRA3, GLRX, GLRX2, GLRX5, GLS2, GLT8D2, GLTC1, GLTP, GLUD1, GLUD1P2, GLUD1P3, GLUL, GLYCTK,
GLYR1, GMDS, GMEB1, GMFB, GMFG, GMNC, GMPPA, GMPR, GMPS, GNA11, GNA12, GNA13, GNAI1, GNAI2, GNAI3, GNAL, GNAO1, GNAO1-DT, GNAQ, GNAS, GNAZ, GNB1, GNB1-DT, GNB1L, GNB2,
GNB4, GNE, GNG12, GNG4, GNG5, GNG7, GNL1, GNL3, GNPAT, GNPDA1, GNPDA2, GNPTAB, GNPTG, GNRHR2, GNS, GOLGA1, GOLGA3, GOLGA4-AS1, GOLGA5, GOLGA7B, GOLGA7B-DT, GOLGA8A, GOLGB1, GOLIM4, GOLM1,
GOLM2, GOLPH3, GOLT1A, GOLT1B, GON4L, GORAB, GORAB-AS1, GORASP2, GOSR2, GOT1, GOT1-DT, GOT2, GOT2P3, GPAA1, GPALPP1, GPAM, GPANK1, GPAT3, GPAT4, GPATCH2, GPBP1, GPBP1L1, GPC1, GPC1-AS1, GPC3,
GPC4, GPC5, GPCPD1, GPER1, GPHN, GPHRA, GPI, GPLD1, GPN3, GPNMB, GPR137, GPR137B, GPR137C, GPR149, GPR153, GPR155, GPR156, GPR158, GPR160, GPR161, GPR17, GPR176, GPR176-DT, GPR180, GPR199P,
GPR26, GPR27, GPR3, GPR39, GPR6, GPR63, GPR83, GPRC5A, GPRC5B, GPRC5C, GPRC5D-AS1, GPRIN1, GPRIN3, GPS1, GPS2, GPSM1, GPSM2, GPSM3, GPT2, GPX1, GPX4, GRAMD1A, GRAMD1C, GRAMD2A, GRAMD2B,
GRAMD4, GRAP2, GRB10, GRB14, GRB2, GRB7, GREB1, GREB1L, GREB1L-DT, GREM1, GRHL1, GRHL2, GRHL2-DT, GRHL3, GRIA2, GRID1, GRID2, GRIK3, GRIK4, GRIN1, GRIN2B, GRIN2C, GRIN3B, GRINA, GRIPAP1,
GRK2, GRK3, GRK3-AS1, GRK5, GRK6, GRM2, GRM6, GRM8, GRPEL1, GRPEL2, GRSF1, GRTP1, GRWD1, GSDMA, GSDMD, GSDME, GSE1, GSEC, GSG1L, GSK3A, GSK3B, GSK3B-DT, GSN, GSN-AS1, GSPT1,
GSR, GSS, GSTA4, GSTCD, GSTK1, GSTM4, GSTO1, GSTO2, GSTP1, GSTZ1, GTF2A1, GTF2A1-AS1, GTF2A2, GTF2B, GTF2E1, GTF2E2, GTF2F1, GTF2F2, GTF2F2P2, GTF2H1, GTF2H2C, GTF2H3, GTF2H4, GTF2H5, GTF2I,
GTF2IP12, GTF2IP4, GTF2IRD1, GTF2IRD1P1, GTF3A, GTF3C1, GTF3C2, GTF3C2-AS2, GTF3C3, GTF3C4, GTF3C5, GTF3C6, GTPBP3, GTPBP4, GTPBP8, GTSF1, GUCD1, GUCY1A1, GUCY1A2, GUF1, GUK1, GULP1, GUSB, GUSBP2, GUSBP5,
GVQW3, GXYLT1, GXYLT2, GYG1, GYG1P1, GYPC, GYS1, GZMM, H1-0, H1-10, H1-2, H1-9P, H2AC12, H2AC14, H2AC17, H2AC20, H2AC21, H2AC25, H2AC6, H2AZ1, H2AZ2, H2AZ2-DT, H2BC11, H2BC12, H2BC15,
H2BC17, H2BC21, H2BC26, H2BC7, H3-3A, H3-3B, H3C12, H3C4, H3C9P, H4C11, H4C2, H4C4, H6PD, HABP4, HACD1, HACD2, HACD3, HACE1, HADH, HADHB, HAGH, HAGHL, HAGLR, HAND2, HAP1,
HAPLN1, HAPSTR1, HARBI1, HARS1, HARS2, HAS1, HAS2, HAS2-AS1, HAS3, HASPIN, HAUS1, HAUS2, HAUS3, HAUS4, HAUS5, HAUS5-DT, HAUS8, HAX1, HBEGF, HBP1, HBQ1, HBS1L, HCCS, HCCS-DT, HCFC1,
HCFC1R1, HCFC2, HCG20, HCG9, HCN1, HCN2, HCP5, HCRTR1, HDAC1, HDAC10, HDAC11, HDAC11-AS1, HDAC2, HDAC4, HDAC4-AS1, HDAC5, HDAC7, HDAC8, HDAC9, HDDC3, HDGF, HDGFL3, HDHD3, HDIP1, HDLBP,
HEATR1, HEATR4, HEATR5A, HEATR5A-DT, HEATR6, HEBP1, HEBP2, HECA, HECTD1, HECTD2, HECTD4, HECW1, HECW2, HECW2-AS1, HEIH, HELB, HELLS, HELQ, HELZ, HELZ2, HEMK1, HEMK2, HENMT1, HERC1, HERC2P2,
HERC3, HERC4, HERC5, HERC6, HERPUD1, HERPUD2, HERPUD2-AS1, HES1, HES2, HES4, HES6, HEXA, HEXA-AS1, HEXB, HEXD, HEXIM1, HEXIM2, HEXIM2-AS2, HEY1, HEY2, HEY2-AS1, HGH1, HGS, HGSNAT, HHAT,
HHATL, HHEX, HHIP, HIBADH, HIBCH, HIC1, HIF1A, HIF1A-AS3, HIF1AN, HIF3A, HIGD1A, HIGD2A, HIGD2B, HIKESHIP3, HILPDA, HILPDA-AS1, HINFP, HINT2, HINT3, HIP1, HIP1R, HIPK1, HIPK1-AS1, HIPK2, HIPK3,
HIRA, HIRIP3, HIVEP1, HJV, HK2, HK2-DT, HLA-A, HLA-DMA, HLA-E, HLA-L, HLCS, HLCS-AS1, HLF, HLTF, HM13, HMBOX1, HMCES, HMCN1, HMG20A, HMGA1, HMGA2, HMGB1, HMGB1P30, HMGB2, HMGB3,
HMGB3P29, HMGCL, HMGCR, HMGCS1, HMGN1, HMGN1P33, HMGN2, HMGN3, HMGN4, HMGN5, HMGXB3, HMMR, HMOX1, HMOX2, HMX1, HMX3, HNF4A, HNF4G, HNRNPA0, HNRNPA1, HNRNPA2B1, HNRNPAB, HNRNPC, HNRNPD, HNRNPDL,
HNRNPF, HNRNPH1, HNRNPH2, HNRNPK, HNRNPL, HNRNPLL, HNRNPM, HNRNPR, HNRNPU, HNRNPUL1, HNRNPUL2, HNRNPUL2-BSCL2, HOMER2, HOMER3, HOMEZ, HOOK2, HOOK3, HOTAIRM1, HOXA-AS3, HOXA1, HOXA10, HOXA10-AS, HOXA10-HOXA9, HOXA11-AS, HOXA13,
HOXA3, HOXA4, HOXA5, HOXA6, HOXA7, HOXA9, HOXB4, HOXB6, HOXB9, HOXC-AS1, HOXC10, HOXC13, HOXC13-AS, HOXC4, HOXC6, HOXC8, HOXC9, HOXD1, HOXD11, HOXD3, HOXD8, HP1BP3, HPCA, HPCAL1, HPD,
HPF1, HPGD, HPRT1, HPS1, HPS3, HPS4, HPS5, HPS6, HPSE, HR, HRAS, HRCT1, HRH1, HRH3, HRK, HROB, HS1BP3, HS3ST1, HS3ST6, HS6ST1, HS6ST3, HSBP1L1, HSCB, HSD11B2, HSD17B11,
HSD17B12, HSD17B4, HSD17B6, HSD17B7, HSD17B8, HSD52, HSDL1, HSDL2, HSF1, HSF2BP, HSF4, HSF5, HSH2D, HSP90AA1, HSP90AB1, HSP90B1, HSPA12A, HSPA12A-AS1, HSPA14, HSPA2, HSPA2-AS1, HSPA4, HSPA5, HSPA5-DT, HSPA6,
HSPA8, HSPA9, HSPB1, HSPB6, HSPB9, HSPBAP1, HSPBP1, HSPD1, HSPE1, HSPE1-MOB4, HSPE1P27, HSPG2, HSPH1, HTATSF1, HTD2, HTR5A, HTR6, HTR7, HTR7P1, HTRA1, HTRA2, HUS1, HYAL2, HYAL3, HYCC2,
HYI, HYI-AS1, HYLS1, HYOU1, IAH1, IARS1, IARS2, IBA57, IBA57-DT, ICA1, ICA1L, ICAM1, ICAM4-AS1, ICAM5, ICE1, ICE2, ICMT, ICMT-DT, ID1, ID2, ID2-AS1, ID3, ID4, IDH1, IDH1-AS1,
IDH3A, IDH3B, IDH3G, IDI1, IDNK, IDS, IDUA, IER2, IER3, IER3IP1, IER5L, IFFO2, IFI16, IFI27, IFI30, IFIT5, IFNAR1, IFNGR2, IFNLR1, IFRD1, IFRD2, IFT122, IFT140, IFT25, IFT27,
IFT38, IFT43, IFT46, IFT56, IFT74, IFT80, IFT81, IFT88, IGDCC3, IGDCC4, IGF1R, IGF2, IGF2-AS, IGF2BP2, IGF2BP3, IGF2R, IGFBP4, IGFBP5, IGFBP6, IGFL4, IGHD1-1, IGHD2-8, IGHMBP2, IGLON5, IGLV1-51,
IGLV2-33, IGSF1, IGSF11, IGSF3, IGSF8, IGSF9, IGSF9B, IHH, IHO1, IK, IKBKB, IKBKB-DT, IKZF1, IKZF2, IKZF3, IKZF4, IKZF5, IL10RA, IL10RB, IL11, IL11RA, IL12A-AS1, IL12RB2, IL13RA1, IL15,
IL15RA, IL17D, IL17RB, IL17RD, IL18R1, IL1R1, IL1RAP, IL20RA, IL23A, IL31RA, IL32, IL4I1, IL5, IL6R, IL6ST, IL6ST-DT, ILDR1, ILDR2, ILF2, ILF3, ILF3-DT, ILK, ILKAP, ILRUN, ILRUN-AS1,
IMMP2L, IMMT, IMP4, IMPA1, IMPACT, IMPDH1, IMPDH1P10, IMPDH2, INA, INAFM1, INAFM2, INAVA, INCA1, INCENP, INF2, ING1, ING3, ING4, ING5, INHA, INHBA, INHBB, INKA2, INO80, INO80C,
INO80E, INPP5A, INPP5B, INPP5E, INPPL1, INSIG1, INSIG1-DT, INSIG2, INSL3, INSR, INSYN1, INTS1, INTS10, INTS12, INTS13, INTS14, INTS15, INTS2, INTS3, INTS4, INTS5, INTS6, INTS6-AS1, INTS6L, INTS6L-AS1,
INTS8, INTS9, INTU, INVS, IPMK, IPO11, IPO13, IPO4, IPO5, IPPK, IQANK1, IQCC, IQCH, IQCH-AS1, IQCK, IQCN, IQGAP2, IQGAP3, IQSEC1, IQSEC2, IQUB, IRAG1, IRAG1-AS1, IRAK1, IRAK1BP1,
IRAK4, IREB2, IRF1, IRF2, IRF2-DT, IRF2BP1, IRF2BP2, IRF2BPL, IRF3, IRF4, IRF7, IRF9, IRS1, IRS2, IRX3, IRX4, IRX4-DT, IRX5, ISCA1, ISCA2, ISG20, ISG20L2, ISL1, ISL1-DT, ISL2,
ISLR2, ISLR2-AS1, ISM1, ISM2, ISOC1, IST1, ISY1, ISY1-RAB43, ISYNA1, ITFG1, ITFG2, ITFG2-AS1, ITGA3, ITGA6, ITGA7, ITGA9-AS1, ITGAE, ITGAV, ITGB1, ITGB1-DT, ITGB1BP1, ITGB3, ITGB3BP, ITGB4, ITGB5,
ITGB7, ITGB8, ITGB8-AS1, ITK, ITM2C, ITPK1, ITPKA, ITPKB, ITPKC, ITPR1, ITPR2, ITPRID2, ITPRIP, ITPRIPL1, ITPRIPL2, ITSN1, ITSN2, IVNS1ABP, IWS1, IZUMO4, JADE1, JADE2, JADE3, JAG1, JAG2,
JAGN1, JAK1, JAK2, JAKMIP1, JAKMIP1-DT, JAM3, JARID2, JARID2-AS1, JAZF1, JCAD, JDP2, JKAMP, JMJD1C, JMJD1C-AS1, JMJD6, JMJD7, JMJD7-PLA2G4B, JMY, JOSD1, JPH1, JPH3, JPT2, JPX, JRK, JRKL,
JSRP1, JTB, JTB-DT, JUN, JUNB, JUND, JUP, KALRN, KANK1, KANK2, KANK3, KANSL1, KANSL1-AS1, KANSL1L, KANSL2, KARS1, KAT14, KAT2A, KAT2B, KAT5, KAT6A, KAT6B, KAT7, KAT8, KATNA1,
KATNAL1, KATNAL2, KATNB1, KATNBL1, KAZALD1, KBTBD11, KBTBD11-AS1, KBTBD11-OT1, KBTBD2, KBTBD3, KBTBD4, KBTBD6, KBTBD6-DT, KBTBD7, KBTBD8, KCMF1, KCNAB2, KCNB1, KCNB2, KCNC1, KCNC3, KCNC4, KCNC4-DT, KCND3, KCNG3,
KCNH1, KCNH2, KCNH3, KCNH4, KCNH6, KCNIP1, KCNIP2, KCNIP2-AS1, KCNIP3, KCNIP4, KCNJ10, KCNJ11, KCNJ12, KCNJ2, KCNJ2-AS1, KCNJ3, KCNJ4, KCNJ5, KCNK1, KCNK10, KCNK12, KCNK15, KCNK3, KCNK4, KCNK5,
KCNK9, KCNMA1, KCNMB4, KCNN1, KCNQ1, KCNQ1DN, KCNQ2, KCNQ3, KCNQ4, KCNS2, KCNT1, KCTD1, KCTD10, KCTD11, KCTD12, KCTD13, KCTD14, KCTD15, KCTD16, KCTD18, KCTD19, KCTD2, KCTD20, KCTD21-AS1, KCTD3,
KCTD5, KCTD6, KCTD9, KDELR2, KDF1, KDM1A, KDM2A, KDM2B, KDM3A, KDM3B, KDM4A, KDM4B, KDM4C, KDM5A, KDM5B, KDM5C, KDM6B, KDM7A, KDM7A-DT, KDSR, KEAP1, KGD4, KHDC1, KHDC1-AS1, KHDC4,
KHDRBS1, KHDRBS3, KHK, KHNYN, KHSRP, KIAA0040, KIAA0232, KIAA0319, KIAA0319L, KIAA0513, KIAA0586, KIAA0753, KIAA0930, KIAA1549, KIAA1586, KIAA1614, KIAA1755, KIAA1958, KICS2, KIF11, KIF13A, KIF14, KIF16B, KIF17, KIF18A,
KIF1A, KIF1B, KIF1C, KIF20B, KIF21A, KIF21B, KIF22, KIF23, KIF23-AS1, KIF26A, KIF26B, KIF26B-AS1, KIF27, KIF2A, KIF3A, KIF3B, KIF3C, KIF4B, KIF5A, KIF5B, KIF5C, KIF7, KIF9, KIFAP3, KIFBP,
KIFC3, KIN, KIRREL1, KIRREL2, KIRREL3, KITLG, KLC1, KLC3, KLC4, KLF10, KLF11, KLF13, KLF14, KLF15, KLF16, KLF2-DT, KLF3, KLF4, KLF6, KLF7, KLHDC1, KLHDC10, KLHDC2, KLHDC3, KLHDC4,
KLHDC7A, KLHDC7B, KLHDC8A, KLHDC9, KLHL12, KLHL17, KLHL18, KLHL2, KLHL20, KLHL21, KLHL24, KLHL25, KLHL25P1, KLHL26, KLHL27, KLHL28, KLHL29, KLHL32, KLHL35, KLHL36, KLHL42, KLHL5, KLHL7, KLHL8, KLHL9,
KLK1, KLK11, KLK15, KLK2, KLK6, KLLN, KLRC2, KLRD1, KLRK1, KMT2A, KMT2B, KMT2C, KMT2D, KMT2E, KMT5A, KMT5AP2, KMT5B, KMT5C, KNDC1, KNL1, KNOP1, KPNA1, KPNA2, KPNA3, KPNA4,
KPNA5, KPNA6, KPNB1, KPNB1-DT, KPTN, KRABD2, KRABD3, KRABD5, KRCC1, KREMEN1, KREMEN2, KRIT1, KRT10, KRT10-AS1, KRT15, KRT18, KRT18P1, KRT18P17, KRT18P29, KRT18P60, KRT18P7, KRT19, KRT23, KRT39, KRT5,
KRT7, KRT8, KRT80, KRT8P12, KRT8P20, KRTAP4-9, KRTAP5-AS1, KRTCAP2, KRTCAP3, KRTDAP, KSR1, KSR2, KTN1, KTN1-AS1, KXD1, L1CAM, L2HGDH, L3HYPDH, L3MBTL2, L3MBTL3, L3MBTL4, LACC1, LACTB, LACTB2, LACTB2-AS1,
LAD1, LAGE3, LAMA3, LAMA5, LAMB1, LAMB2, LAMB3, LAMC1, LAMC2, LAMP1, LAMP3, LAMTOR1, LAMTOR2, LAMTOR3, LAMTOR4, LAMTOR5, LAMTOR5-AS1, LANCL1, LANCL2, LAP3, LAPTM4B, LARGE1, LARGE2, LARP1, LARP1B,
LARP4, LARP4B, LARP6, LARP7, LARP7P2, LARS1, LARS2, LASP1, LASP1NB, LAT2, LATS2, LBH, LBHD1, LBR, LBX1-AS1, LBX2, LCDR, LCIIAR, LCK, LCMT1, LCMT1-AS1, LCN8, LCOR, LCORL, LCP1,
LDAF1, LDAH, LDB1, LDB3, LDHA, LDHB, LDLR, LDLRAD3, LDLRAD4, LDLRAP1, LEF1, LEF1-AS1, LEFTY1, LEKR1, LEMD1, LEMD2, LEMD3, LENG8, LENG8-AS1, LENG9, LEO1, LEPR, LEPROT, LEPROTL1, LETM1,
LETM2, LETMD1, LFNG, LGALS1, LGALS3, LGALS8, LGALSL, LGI2, LGI3, LGI4, LGMN, LGR4, LGR6, LHB, LHFPL1, LHFPL2, LHFPL4, LHFPL5, LHFPL6, LHX1, LHX2, LHX3, LHX4, LHX9, LIAS,
LIAT1, LIF-AS2, LIFR, LIFR-AS1, LIG3, LIG4, LILRB3, LILRB4, LIMA1, LIMCH1, LIMD1, LIMD2, LIME1, LIMK1, LIMK2, LIMS1, LIN28B, LIN28B-AS1, LIN37, LIN52, LIN54, LIN7B, LIN9, LINC-PINT, LINC00173,
LINC00237, LINC00240, LINC00261, LINC00303, LINC00327, LINC00339, LINC00467, LINC00471, LINC00472, LINC00485, LINC00491, LINC00506, LINC00513, LINC00605, LINC00612, LINC00620, LINC00652, LINC00668, LINC00680, LINC00682, LINC00839, LINC00853, LINC00857, LINC00863, LINC00886,
LINC00910, LINC00921, LINC00933, LINC00941, LINC01012, LINC01018, LINC01020, LINC01089, LINC01091, LINC01108, LINC01116, LINC01117, LINC01121, LINC01124, LINC01126, LINC01128, LINC01132, LINC01134, LINC01144, LINC01145, LINC01191, LINC01270, LINC01275, LINC01278, LINC01322,
LINC01336, LINC01347, LINC01359, LINC01392, LINC01409, LINC01411, LINC01414, LINC01431, LINC01436, LINC01446, LINC01460, LINC01485, LINC01494, LINC01503, LINC01547, LINC01554, LINC01558, LINC01567, LINC01574, LINC01600, LINC01605, LINC01607, LINC01623, LINC01635, LINC01664,
LINC01730, LINC01750, LINC01770, LINC01775, LINC01778, LINC01781, LINC01816, LINC01833, LINC01843, LINC01844, LINC01852, LINC01876, LINC01895, LINC01902, LINC01944, LINC01962, LINC01970, LINC01978, LINC02028, LINC02029, LINC02048, LINC02166, LINC02175, LINC02210, LINC02236,
LINC02243, LINC02268, LINC02288, LINC02321, LINC02323, LINC02331, LINC02352, LINC02361, LINC02371, LINC02377, LINC02453, LINC02454, LINC02481, LINC02482, LINC02572, LINC02593, LINC02614, LINC02615, LINC02621, LINC02693, LINC02709, LINC02724, LINC02739, LINC02762, LINC02766,
LINC02777, LINC02783, LINC02800, LINC02846, LINC02851, LINC02870, LINC02875, LINC02882, LINC02900, LINC02901, LINC02963, LINC02971, LINC02980, LINC02981, LINC02983, LINC02985, LINC03011, LINC03014, LINC03015, LINC03034, LINC03040, LINC03048, LINC03050, LINC03052, LINC03057,
LINC03100, LINC03143, LINC03146, LINGO1, LINGO3, LINS1, LIPA, LIPG, LIPT2, LIPT2-AS1, LITAF, LITATS1, LIX1L-AS1, LLGL1, LLGL2, LLPH, LLPH-DT, LMAN1, LMAN2, LMBR1, LMBR1L, LMBRD2, LMCD1, LMF1, LMLN,
LMNA, LMNB1, LMNB1-DT, LMNB2, LMNTD2, LMO1, LMO2, LMO3, LMO4, LMO7, LMO7-AS1, LMTK1, LMX1B, LMX1B-DT, LNC-LBCS, LNCOC1, LNCTAM34A, LNPEP, LNPK, LNX1-AS2, LOC100128334, LOC100128906, LOC100287290, LOC100288637, LOC100289230,
LOC100419928, LOC100420386, LOC100422622, LOC100505942, LOC100506235, LOC100507053, LOC100507250, LOC100652758, LOC100996437, LOC100996660, LOC101926907, LOC101926948, LOC101927344, LOC101927609, LOC101927687, LOC101927702, LOC101927708, LOC101928053, LOC101928450, LOC101929073, LOC101929130, LOC101929270, LOC101929536, LOC101929538, LOC101929566,
LOC101929609, LOC101929657, LOC102723305, LOC102723834, LOC102724135, LOC102724710, LOC105274304, LOC105369147, LOC105369167, LOC105369187, LOC105369728, LOC105369885, LOC105370047, LOC105370103, LOC105370532, LOC105370670, LOC105370792, LOC105370887, LOC105370941, LOC105370969, LOC105371022, LOC105371062, LOC105371240, LOC105371335, LOC105371430,
LOC105371773, LOC105371824, LOC105371887, LOC105371899, LOC105372165, LOC105372295, LOC105372430, LOC105372441, LOC105372480, LOC105372558, LOC105372705, LOC105372710, LOC105372988, LOC105373888, LOC105373974, LOC105374971, LOC105377155, LOC105377603, LOC107984643, LOC107984948, LOC107986277, LOC110467523, LOC115308161, LOC122526780, LOC124900179,
LOC124900188, LOC124900193, LOC124900217, LOC124900271, LOC124900275, LOC124900277, LOC124900283, LOC124900339, LOC124900372, LOC124900443, LOC124900457, LOC124900524, LOC124900560, LOC124900562, LOC124900637, LOC124901165, LOC124901355, LOC124901405, LOC124902013, LOC124902439, LOC124902453, LOC124902629, LOC124902769, LOC124903031, LOC124903398,
LOC124903523, LOC124903629, LOC124903670, LOC124903750, LOC124903931, LOC124904039, LOC124904048, LOC124904411, LOC124904441, LOC124904544, LOC124904546, LOC124904634, LOC124904642, LOC124904695, LOC124904701, LOC124904795, LOC124904890, LOC124904917, LOC124905119, LOC124906144, LOC124906209, LOC124906377, LOC124906712, LOC124907725, LOC124907880,
LOC124907890, LOC124908064, LOC124909376, LOC127814295, LOC283038, LOC340512, LOC388282, LOC389602, LOC392266, LOC400026, LOC401442, LOC729732, LOC730098, LOC730338, LONP1, LONP2, LONRF1, LOXL2, LOXL3, LOXL4, LPAR1, LPAR2, LPCAT1, LPCAT3, LPGAT1,
LPGAT1-AS1, LPIN1, LPIN2, LPO, LPP-AS2, LPXN, LRAT, LRATD2, LRBA, LRCH1, LRCH3, LRCH4, LRCOL1, LRFN2, LRFN3, LRFN4, LRFN5, LRIG1, LRIG2, LRIG2-DT, LRIG3, LRIG3-DT, LRMDA, LRP1, LRP10,
LRP12, LRP2BP, LRP3, LRP4, LRP4-AS1, LRP5, LRP5L, LRP6, LRP8, LRPAP1, LRR1, LRRC1, LRRC1-DT, LRRC10B, LRRC14, LRRC15, LRRC20, LRRC24, LRRC26, LRRC27, LRRC28, LRRC32, LRRC36, LRRC37A16P, LRRC37A17P,
LRRC37A3, LRRC37A5P, LRRC37A6P, LRRC37B, LRRC3B, LRRC4, LRRC40, LRRC41, LRRC42, LRRC46, LRRC47, LRRC49, LRRC4B, LRRC51, LRRC56, LRRC57, LRRC58, LRRC59, LRRC63, LRRC7, LRRC71, LRRC75A, LRRC78P, LRRC8B, LRRC8C,
LRRC8C-DT, LRRC8D, LRRC8E, LRRCC1, LRRD1, LRRFIP1, LRRFIP2, LRRIQ4, LRRK1, LRRTM1, LRSAM1, LRWD1, LSG1, LSM11, LSM14B, LSM2, LSM3, LSM5, LSM6, LSM8, LSMEM1, LSP1, LSR, LSS, LTA4H,
LTAP1, LTB4R2, LTBP1, LTBP2, LTBP3, LTBP4, LTBR, LTK, LTN1, LTO1, LTV1, LUC7L2, LUC7L3, LUCAT1, LURAP1L, LUZP1, LY6E, LY6H, LY6K, LYAR, LYN, LYNX1, LYPD3, LYPD6, LYPD6B,
LYPLA1, LYPLA2, LYRM1, LYRM2, LYRM4, LYRM7, LYRM9, LYSMD1, LYST, LZIC, LZTFL1, LZTR1, LZTS1, LZTS2, LZTS3, M1AP, MAB21L4, MACF1, MACIR, MACO1, MACROD1, MACROD2, MACROH2A1, MACROH2A2, MAD1L1,
MAD2L1, MAD2L1BP, MAD2L2, MADCAM1, MADD, MAEA, MAEL, MAF, MAF1, MAFA, MAFB, MAFF, MAFG, MAFK, MAGED2, MAGI1, MAGI2, MAGI2-AS3, MAGI3, MAGOH, MAGOH-DT, MAGOHB, MAGT1, MAHAC, MAIP1,
MAJIN, MAK16, MAL, MAL2, MALAT1, MALL, MALSU1, MALT1, MALT1-AS1, MAML1, MAML3, MAMLD1, MAN1A1, MAN1A2, MAN1B1, MAN1B1-DT, MAN1C1, MAN2A2, MAN2B1, MAN2B2, MAN2C1, MANBA, MANBAL, MANEA, MANEA-DT,
MANEAL, MANF, MANSC1, MAOA, MAOB, MAP1B, MAP1LC3B, MAP1S, MAP2, MAP2K1, MAP2K2, MAP2K3, MAP2K4, MAP3K1, MAP3K10, MAP3K11, MAP3K12, MAP3K13, MAP3K14, MAP3K15, MAP3K2, MAP3K20, MAP3K21, MAP3K3, MAP3K4,
MAP3K5, MAP3K7, MAP3K9, MAP3K9-DT, MAP4, MAP4K1, MAP4K2, MAP4K3, MAP4K3-DT, MAP4K4, MAP4K5, MAP6D1, MAP7-AS1, MAP7D1, MAPDA, MAPK1, MAPK10, MAPK11, MAPK12, MAPK13, MAPK14, MAPK1IP1L, MAPK4, MAPK6, MAPK6-DT,
MAPK7, MAPK8, MAPK8IP1, MAPK8IP2, MAPK8IP3, MAPK9, MAPK9-DT, MAPKAP1, MAPKAPK2, MAPKAPK3, MAPKAPK5, MAPKAPK5-AS1, MAPKBP1, MAPRE1, MAPRE2, MAPRE3, MAPT, MAPT-IT1, MARCHF10, MARCHF11, MARCHF3, MARCHF4, MARCHF5, MARCHF6, MARCHF6-DT,
MARCHF7, MARCHF9, MARCKS, MARF1, MARK1, MARK2, MARK3, MARK4, MARS2, MARVELD1, MARVELD2, MASP1, MAST1, MAST2, MAST3, MAST4, MASTL, MAT2A, MAT2B, MATCAP1, MATCAP2, MATK, MATN1-AS1, MATN2, MATN3
